Organism: Mus musculus
Source: miEAA, TransmiR Transcription factors precursor

microRNAs (2):
- mmu-mir-132
- mmu-mir-212

microRNA set: Gnrh1
